GO term: negative regulation of post-transcriptional gene silencing by regulatory ncRNA
Species: Caenorhabditis elegans
Database: Gene Ontology annotations
Description: Any process that stops, prevents or reduces the frequency, rate or extent of post-transcriptional gene silencing by RNA.
Identifier: GO:1900369
Synonyms: down regulation of RNA interference; down regulation of RNAi; down-regulation of RNA interference; down-regulation of RNAi; downregulation of RNA interference; downregulation of RNAi
Parent terms: is a negative regulation of post-transcriptional gene silencing; is a negative regulation of gene silencing by regulatory ncRNA; is a regulation of post-transcriptional gene silencing by regulatory ncRNA
Regulates: negatively regulates regulatory ncRNA-mediated post-transcriptional gene silencing
Child terms with annotated genes: negative regulation of miRNA-mediated gene silencing (4)
Aspect: biological process
Evidence codes: IMP mutant phenotype

Genes annotated directly (2):
- eri-1 (3'-5' exonuclease eri-1): involved in, IMP PMID:25659154
- stau-1 (DRBM domain-containing protein): involved in, IMP PMID:23195953

Further genes annotated to more specific terms (4):
elb-1 lin-28 paxt-1 xrn-2
